Organism: Homo sapiens
Source: Harmonizome dataset HMDB Metabolites of Enzymes
Set type: metabolite
Association: protein-metabolite associations by manual literature curation
Measurement: association by literature curation

Genes (77):
- ABCB4 (ATP binding cassette subfamily B member 4)
- APOA5 (apolipoprotein A5)
- ARFGAP1 (ARF GTPase activating protein 1)
- ATP10A (ATPase phospholipid transporting 10A (putative))
- ATP10B (ATPase phospholipid transporting 10B (putative))
- ATP10D (ATPase phospholipid transporting 10D (putative))
- ATP11A (ATPase phospholipid transporting 11A)
- ATP11B (ATPase phospholipid transporting 11B (putative))
- ATP11C (ATPase phospholipid transporting 11C (ATP11C blood group))
- ATP8A1 (ATPase phospholipid transporting 8A1)
- ATP8A2 (ATPase phospholipid transporting 8A2)
- ATP8B1 (ATPase phospholipid transporting 8B1)
- ATP8B2 (ATPase phospholipid transporting 8B2)
- ATP8B3 (ATPase phospholipid transporting 8B3)
- ATP8B4 (ATPase phospholipid transporting 8B4 (putative))
- ATP9A (ATPase phospholipid transporting 9A)
- BDH1 (3-hydroxybutyrate dehydrogenase 1)
- CEPT1 (choline/ethanolamine phosphotransferase 1)
- CHKA (choline kinase alpha)
- CHPT1 (choline phosphotransferase 1)
- CLC (Charcot-Leyden crystal galectin)
- LCAT (lecithin-cholesterol acyltransferase)
- LPCAT1 (lysophosphatidylcholine acyltransferase 1)
- LPCAT2 (lysophosphatidylcholine acyltransferase 2)
- LPCAT3 (lysophosphatidylcholine acyltransferase 3)
- LRAT (lecithin retinol acyltransferase)
- LYPLA1 (lysophospholipase 1)
- LYPLA2 (lysophospholipase 2)
- MOGAT2 (monoacylglycerol O-acyltransferase 2)
- PCTP (phosphatidylcholine transfer protein)
- PCYT1A (phosphate cytidylyltransferase 1A, choline)
- PCYT1B (phosphate cytidylyltransferase 1B, choline)
- PEBP1 (phosphatidylethanolamine binding protein 1)
- PEBP4 (phosphatidylethanolamine binding protein 4)
- PEMT (phosphatidylethanolamine N-methyltransferase)
- PITPNA (phosphatidylinositol transfer protein alpha)
- PITPNB (phosphatidylinositol transfer protein beta)
- PITPNM1 (phosphatidylinositol transfer protein membrane associated 1)
- PITPNM2 (phosphatidylinositol transfer protein membrane associated 2)
- PITPNM3 (PITPNM family member 3)
- PLA2G10 (phospholipase A2 group X)
- PLA2G12A (phospholipase A2 group XIIA)
- PLA2G12B (phospholipase A2 group XIIB)
- PLA2G15 (phospholipase A2 group XV)
- PLA2G1B (phospholipase A2 group IB)
- PLA2G2A (phospholipase A2 group IIA)
- PLA2G2C (phospholipase A2 group IIC)
- PLA2G2D (phospholipase A2 group IID)
- PLA2G2E (phospholipase A2 group IIE)
- PLA2G2F (phospholipase A2 group IIF)
- PLA2G3 (phospholipase A2 group III)
- PLA2G4A (phospholipase A2 group IVA)
- PLA2G4B (phospholipase A2 group IVB)
- PLA2G4C (phospholipase A2 group IVC)
- PLA2G4D (phospholipase A2 group IVD)
- PLA2G4E (phospholipase A2 group IVE)
- PLA2G4F (phospholipase A2 group IVF)
- PLA2G5 (phospholipase A2 group V)
- PLA2G6 (phospholipase A2 group VI)
- PLB1 (phospholipase B1)
- PLCD3 (phospholipase C delta 3)
- PLD1 (phospholipase D1)
- PLD2 (phospholipase D2)
- PLD3 (phospholipase D family member 3)
- PLD4 (phospholipase D family member 4)
- PLD6 (phospholipase D family member 6)
- PLSCR1 (phospholipid scramblase 1)
- PLSCR2 (phospholipid scramblase 2)
- PLSCR3 (phospholipid scramblase 3)
- PLSCR4 (phospholipid scramblase 4)
- PLSCR5 (phospholipid scramblase family member 5)
- PLTP (phospholipid transfer protein)
- PNPLA6 (patatin like domain 6, lysophospholipase)
- PTDSS1 (phosphatidylserine synthase 1)
- SCGB1A1 (secretoglobin family 1A member 1)
- SGMS1 (sphingomyelin synthase 1)
- SGMS2 (sphingomyelin synthase 2)

Gene list: PC(18:3(9Z,12Z,15Z)/22:4(7Z,10Z,13Z,16Z))
Link: http://www.hmdb.ca/metabolites/HMDB08219
